Organism: Homo sapiens
Source: GenCC gene-disease validity submissions

Genes (1):
- TUBB4B (tubulin beta 4B class IVb): strong (autosomal dominant, Labcorp Genetics (formerly Invitae)) PMID:29198720 PMID:34021019

Disease: Leber congenital amaurosis with early-onset deafness
Identifier: MONDO:0060650
